Organism: Homo sapiens
Source: Harmonizome dataset HMDB Metabolites of Enzymes
Set type: metabolite
Association: protein-metabolite associations by manual literature curation
Measurement: association by literature curation

Genes (34):
- CPT1A (carnitine palmitoyltransferase 1A)
- MTTP (microsomal triglyceride transfer protein)
- CES1 (carboxylesterase 1)
- LIPG (lipase G, endothelial type)
- LIPF (lipase F, gastric type)
- MOGAT3 (monoacylglycerol O-acyltransferase 3)
- LIPE (lipase E, hormone sensitive type)
- CD36 (CD36 molecule (CD36 blood group))
- PNPLA3 (patatin like domain 3, 1-acylglycerol-3-phosphate O-acyltransferase)
- PNPLA4 (patatin like domain 4, phospholipase and triacylglycerol lipase)
- PNLIP (pancreatic lipase)
- CETP (cholesteryl ester transfer protein)
- LIPA (lipase A, lysosomal acid type)
- PLB1 (phospholipase B1)
- CPT1B (carnitine palmitoyltransferase 1B)
- CEL (carboxyl ester lipase)
- SLC27A1 (solute carrier family 27 member 1)
- APOE (apolipoprotein E)
- CPT2 (carnitine palmitoyltransferase 2)
- PNLIPRP1 (pancreatic lipase related protein 1)
- P4HB (prolyl 4-hydroxylase subunit beta)
- DGAT2 (diacylglycerol O-acyltransferase 2)
- APOA1 (apolipoprotein A1)
- APOC3 (apolipoprotein C3)
- DGAT1 (diacylglycerol O-acyltransferase 1)
- MOGAT2 (monoacylglycerol O-acyltransferase 2)
- PNLIPRP2 (pancreatic lipase related protein 2 (gene/pseudogene))
- APOA4 (apolipoprotein A4)
- MGLL (monoglyceride lipase)
- LIPC (lipase C, hepatic type)
- MOGAT1 (monoacylglycerol O-acyltransferase 1)
- APOA5 (apolipoprotein A5)
- APOB (apolipoprotein B)
- LPL (lipoprotein lipase)

Gene set: TG(18:3(6Z,9Z,12Z)/18:2(9Z,12Z)/22:5(7Z,10Z,13Z,16Z,19Z))
Link: http://www.hmdb.ca/metabolites/HMDB53066
